PD233324
Homo sapiens, Probes & Drugs

Targets (4):
- LEF: biochemical pActivity 6.1
- LMNA (lamin A/C): biochemical pActivity 4.8
- MAPK1 (mitogen-activated protein kinase 1): biochemical pActivity 4.7
- NPSR1 (neuropeptide S receptor 1): biochemical pActivity 5.2
